Gene set: left/right pattern formation (GO:0060972)
Species: Caenorhabditis elegans
Database: WormEnrichr library Coexpression Predicted GO Biological Process 2018
Set type: genes predicted for the term from their co-expression with genes already linked to it

Genes (80):
- pqe-1 (Putative RNA exonuclease pqe-1)
- ceh-38 (Homeobox protein ceh-38;One cut domain family member)
- icp-1 (Inner centromere protein ARK-binding domain-containing protein)
- mcm-7 (DNA replication licensing factor MCM7)
- npp-8 (Nucleoporin Nup133/Nup155-like C-terminal domain-containing protein;Nucleoporin Nup133/Nup155-like N-terminal domain-containing protein;Nucleoporin_N domain-containing protein)
- sup-17 (Disintegrin and metalloproteinase domain-containing protein 10 homolog)
- kle-2 (Condensin-2 complex subunit kle-2)
- meg-3 (uncharacterized protein)
- top-2 (DNA topoisomerase 2 top-2)
- mtm-3 (Phosphatidylinositol-3,5-bisphosphate 3-phosphatase MTMR3)
- emb-5 (Suppressor of Ty 6 homolog)
- xpo-1 (Exportin-1 C-terminal domain-containing protein;Importin N-terminal domain-containing protein)
- cdc-14 (Tyrosine-protein phosphatase cdc-14)
- lex-1 (Tat-binding homolog 7)
- srgp-1 (Rho-GAP domain-containing protein)
- ubr-5 (E3 ubiquitin-protein ligase UBR5)
- spat-3 (E3 ubiquitin-protein ligase RING2 homolog spat-3)
- dpff-1 (Zinc finger protein dpff-1)
- ced-9 (Apoptosis regulator ced-9)
- cam-1 (Tyrosine-protein kinase receptor cam-1)
- hcp-6 (Condensin-2 complex subunit hcp-6)
- ani-1 (Anillin-like protein 1)
- hmp-2 (Armadillo/beta-catenin-like repeat protein;Beta-catenin-like protein hmp-2)
- mcm-4 (DNA replication licensing factor mcm-4)
- phf-10 (PHD finger protein 10;PHD-type domain-containing protein)
- rbr-2 (Lysine-specific demethylase rbr-2)
- sdc-1 (C2H2-type domain-containing protein;Zinc finger protein sdc-1)
- daf-18 (Phosphatidylinositol 3,4,5-trisphosphate 3-phosphatase and dual-specificity protein phosphatase daf-18)
- ccr-4 (poly(A)-specific ribonuclease)
- unc-40 (Netrin receptor unc-40)
- top-1 (DNA topoisomerase 1)
- mbk-2 (Dual specificity tyrosine-phosphorylation-regulated kinase mbk-2)
- lin-35 (Retinoblastoma-like protein homolog lin-35)
- patr-1 (Protein PAT1 homolog 1)
- hsr-9 (Protein hsr-9)
- cyk-4 (Rac GTPase-activating protein 1)
- sur-2 (Mediator of RNA polymerase II transcription subunit 23)
- meg-2 (Protein meg-2)
- efl-1 (E2F/DP family winged-helix DNA-binding domain-containing protein)
- zen-4 (Kinesin-like protein)
- jmjd-2 (Lysine-specific demethylase 4)
- mcd-1 (Modifier of cell death)
- npp-10 (Nuclear pore complex protein Nup98)
- coh-1 (Rad21/Rec8-like protein C-terminal eukaryotic domain-containing protein;Rad21_Rec8 domain-containing protein)
- sin-3 (Paired amphipathic helix protein sin-3)
- cdl-1 (Histone RNA hairpin-binding protein)
- mes-4 (Histone-lysine N-methyltransferase mes-4)
- hmr-1 (Cadherin-related hmr-1)
- let-526 (ARID domain-containing protein)
- gon-4 (GON-4-like protein)
- cbp-1 (Protein cbp-1)
- hel-1 (Spliceosome RNA helicase DDX39B homolog)
- pbrm-1 (Bromo domain-containing protein;HMG box domain-containing protein)
- dcap-2 (m7GpppN-mRNA hydrolase dcap-2)
- unc-84 (Nuclear migration and anchoring protein unc-84)
- wnk-1 (Serine/threonine-protein kinase WNK)
- lag-1 (Suppressor of hairless protein homolog)
- pola-1 (DNA polymerase)
- unc-71 (Disintegrin and metalloproteinase domain-containing protein unc-71)
- fcd-2 (FANCD2)
- glp-1 (glp-1/Notch intracellular domain)
- alg-2 (Protein argonaute-1)
- lat-1 (Latrophilin-like protein 1)
- tam-1 (RING-type domain-containing protein)
- ergo-1 (Piwi domain-containing protein;Piwi-like protein ergo-1)
- tlk-1 (Protein kinase domain-containing protein;Serine/threonine-protein kinase tousled-like 1)
- plk-1 (Serine/threonine-protein kinase plk-1)
- dpy-28 (Condensin complex subunit 1)
- isw-1 (Chromatin-remodeling complex ATPase chain isw-1)
- tol-1 (TIR domain-containing protein)
- let-418 (Protein let-418)
- scc-1 (Sister chromatid cohesion protein 1)
- noca-1 (Non-centrosomal microtubule array protein 1)
- pig-1 (Maternal embryonic leucine zipper kinase)
- pole-1 (DNA polymerase epsilon catalytic subunit)
- vab-1 (Ephrin receptor 1)
- rict-1 (RICTOR_N domain-containing protein;Rapamycin-insensitive companion of mTOR domain-containing protein)
- nasp-2 (Tetratricopeptide SHNi-TPR domain-containing protein)
- apr-1 (Adenomatous polyposis coli protein;Adenomatous polyposis coli protein-related protein 1)
- mrg-1 (Mortality factor related protein 1)
